# peripheral nervous system neuron axonogenesis

Organism: Homo sapiens
Source: Gene Ontology annotations
Aspect: biological process
Evidence codes: IEA electronic annotation; ISS sequence or structural similarity

Generation of a long process from a neuron whose cell body resides in the peripheral nervous system. The axon carries action potential from the cell body towards target cells.

Genes annotated directly (1):
- ISL1 (ISL LIM homeobox 1): involved in, ISS; IEA

Identifier: GO:0048936
Parent terms: is a axonogenesis; part of peripheral nervous system neuron development
